Organism: Homo sapiens
Source: ChEA3 tissue library, retina
Content: genes co-expressed with the factor in samples of this tissue

Co-expressed genes (299):
ELAVL4, SLC18A2, ATOH7, HEY1, NHLH2, KLHL1, ELAVL2, RP11-166N6.1, RP11-166N6.3, POU6F2, S1PR3, DLX1, CTC-278L1.1, SLC38A4, SP8, CNTN2, HMGCS1, HMGCR, LGR5, SAA3P, RP11-57G22.1, SLIT2, LRRC55, EBF1, SLIT1,
ISL1, FAR2, DLX2, MSANTD3-TMEFF1, PLEKHG1, TMEM169, ONECUT2, NKAIN1, CHRNB3, TEX26, BHMT, TOX, FGFBP3, KCNMB2, XPR1, GNAT3, TFAP2D, SCUBE3, KLF7, SPSB4, RNF175, RP11-599J14.2, ABCB11, IRX2, SFRP2,
DACH2, RP13-685P2.8, DCC, EBF3, SYT7, CFAP95, RP6-24A23.6, SOX11, FNDC5, TTC29, FRRS1L, NASP, RAB31, RP11-551L14.8, NDST3, MLLT11, FIGN, CD24, IRS4, STMN2, CCNA1, NSG1, SMAD9, TENM3, GREB1,
LRFN5, DCX, PLEKHG4B, KLHL14, BCL7A, NAALAD2, CALM2, FGF19, ZFTA, IPMKP1, GAP43, AGPAT4, NDST4, NHLH1, CNR1, RFPL4B, SIT1, STX7, RNF10P1, RP11-90P16.1, RP11-248C1.3, UBTD2, P2RX3, PRSS46P, TRIM45,
SESTD1, ACAT2, ENKUR, CNTN6, WASF1, KIF5C, HS3ST5, MACROH2A2, C14orf132, RP11-420K14.2, TUBA1A, CTD-2335O3.2, CAVIN4, NUDT11, ADCYAP1, SCHIP1, DPYSL5, KCTD16, PGM2L1, NUP62CL, FOXI3, ZC2HC1A, CHD4, SMIM18, PAX6,
GAB2, FNBP1L, VANGL2, RASSF10, TMSB15A, CRABP1, NOVA2, PLEKHA8, SQLE, CD200, DTX4, RP11-357G3.2, NPY5R, GALP, MTND6P21, RP11-113D6.3, FGF9, ZNF738, FOXN4, CA8, JAKMIP2, GAL3ST4, MAPK8, MSH5-SAPCD1, KIAA0408,
TRIM71, CBLN2, TEX21P, TEKT1, RP11-359E7.3, MMRN1, H2BW2, SLITRK5, COL25A1, STMN1, SLC6A2, FSTL4, SHISA6, ZNF804A, HNRNPA1, TDRD10, ZIC5, CXCR4, TMEM178A, GNG2, CCDC112, SLC7A3, TMSB15B, FZD5, CEP41,
ZSWIM2, MTCYBP21, MAPK10, ENOX2, NUP210P3, ZBTB39, HNRNPDL, GLI1, MARCKSL1, EPHA6, PDE7A, ZNF711, NAP1L1, GRIA2, AC060834.2, CALHM4, SDK1, HDAC2, PTF1A, RP13-685P2.7, RP11-182J1.14, CNIH2, TRIM24, DNAI1, REEP1,
ZDHHC11, INSRR, PRPH, ADD2, DCAF12L1, E2F5, SEZ6L, RP3-403A15.5, GPR161, TAC1, SOX3, NAGK, CACNG4, PTPRO, POU2F2, KCNE5, NEK3, TMEFF1, ADAM11, KCNMB4, SKIDA1, TUBB2B, CLVS2, RP11-420K14.3, BNIP3P15,
CDC7, DPYSL3, MEX3A, COCH, ADAMTS18, RP11-646I19.1, NKAIN3, HNRNPA3, SERTM2, EFNA5, ZBBX, ATAT1, WDR48, COL9A1, SMTNL1, SPAG17, PBX2, TMEM121B, HNRNPA0, HMGB3, DUX4L52, RADX, CYP2R1, CUX2, ZIC2,
CAMK4, CYP2C8, H3-3A, VASH2, SLC4A8, IGF2BP1, CORO2A, OR7E12P, ZNF618, RP5-874C20.7, AC005534.6, TSTD2, ELAVL3, SNCA, AP3M1, NXF5, RAB2B, UBXN2B, ZNF697, FAM131B, INA, DCLK1, PTMA, EPHA5, DNMT3B,
RP11-712C19.1, RIMS3, ZSCAN9, C14orf39, GSK3B, RNF38, FADS1, GAREM2, CPAP, INPP5F, TMTC4, NXF4, TUBB, ZNF664, RP11-478C6.6, HNRNPA1L2, STOX2, WSB1, AKAP6, RCBTB2, PTCH1, OLFM1, ATL1, RNF144A

Transcription factor: POU4F2 (POU class 4 homeobox 2)
